Set: PMC4491894 F3
Species: Homo sapiens
Database: Enrichr library PFOCR Pathways 2023
Study: PMC4491894
Set type: genes read from a pathway figure of a published paper
Resource: https://pfocr.wikipathways.org/

Genes (84):
- ADAM12 (ADAM metallopeptidase domain 12)
- BLM (BLM RecQ like helicase)
- CCN2 (cellular communication network factor 2)
- CCN3 (cellular communication network factor 3)
- CCND2 (cyclin D2)
- CENPA (centromere protein A)
- CFH (complement factor H)
- CLSPN (claspin)
- CPE (carboxypeptidase E)
- DCN (decorin)
- DGKI (diacylglycerol kinase iota)
- DNA2 (DNA replication helicase/nuclease 2)
- DNM3 (dynamin 3)
- EDNRA (endothelin receptor type A)
- FANCA (FA complementation group A)
- FBN1 (fibrillin 1)
- FHL1 (four and a half LIM domains 1)
- FHL2 (four and a half LIM domains 2)
- FN1 (fibronectin 1)
- FST (follistatin)
- FZD7 (frizzled class receptor 7)
- GAL (galanin and GMAP prepropeptide)
- GALNT12 (polypeptide N-acetylgalactosaminyltransferase 12)
- GALNT14 (polypeptide N-acetylgalactosaminyltransferase 14)
- GAS6 (growth arrest specific 6)
- GATM (glycine amidinotransferase)
- GBP1 (guanylate binding protein 1)
- GLDC (glycine decarboxylase)
- GPR68 (G protein-coupled receptor 68)
- GSN (gelsolin)
- HAPLN1 (hyaluronan and proteoglycan link protein 1)
- HMMR (hyaluronan mediated motility receptor)
- IGFBP7 (insulin like growth factor binding protein 7)
- INHBA (inhibin subunit beta A)
- ITGA11 (integrin subunit alpha 11)
- KITLG (KIT ligand)
- LMO7 (LIM domain 7)
- LPAR1 (lysophosphatidic acid receptor 1)
- LPCAT3 (lysophosphatidylcholine acyltransferase 3)
- LPL (lipoprotein lipase)
- LTBP1 (latent transforming growth factor beta binding protein 1)
- LUM (lumican)
- MAF (MAF bZIP transcription factor)
- MAPK11 (mitogen-activated protein kinase 11)
- MCM2 (minichromosome maintenance complex component 2)
- MCM6 (minichromosome maintenance complex component 6)
- MERTK (MER proto-oncogene, tyrosine kinase)
- MMP1 (matrix metallopeptidase 1)
- MMP1A
- MYB (MYB proto-oncogene, transcription factor)
- NCAPG (non-SMC condensin I complex subunit G)
- NCAPH (non-SMC condensin I complex subunit H)
- NMU (neuromedin U)
- NRP2 (neuropilin 2)
- NTS (neurotensin)
- OAS3 (2'-5'-oligoadenylate synthetase 3)
- OCLN (occludin)
- PCSK7 (proprotein convertase subtilisin/kexin type 7)
- PIK3R3 (phosphoinositide-3-kinase regulatory subunit 3)
- PLCB4 (phospholipase C beta 4)
- PMCH (pro-melanin concentrating hormone)
- PRKCB (protein kinase C beta)
- PRSS1 (serine protease 1)
- RIPK4 (receptor interacting serine/threonine kinase 4)
- SERPINE2 (serpin family E member 2)
- SFRP1 (secreted frizzled related protein 1)
- SHC2 (SHC adaptor protein 2)
- SKA3 (spindle and kinetochore associated complex subunit 3)
- SLPI (secretory leukocyte peptidase inhibitor)
- SMC4 (structural maintenance of chromosomes 4)
- SPARC (secreted protein acidic and cysteine rich)
- SPP1 (secreted phosphoprotein 1)
- SRGN (serglycin)
- TGFB1 (transforming growth factor beta 1)
- TGFB2 (transforming growth factor beta 2)
- TGFBI (transforming growth factor beta induced)
- THBS1 (thrombospondin 1)
- THBS2 (thrombospondin 2)
- TRY10
- TUBB2B (tubulin beta 2B class IIb)
- TYMS (thymidylate synthetase)
- USP1 (ubiquitin specific peptidase 1)
- VASN (vasorin)
- VEGFA (vascular endothelial growth factor A)
